Disease: Brain Diseases
Species: Homo sapiens
Database: DisGeNET, all sources
UMLS: C0006111
Class: Disease or Syndrome

Score 0.3 or more (25):
APP IFNB1 IFNG TGFB1 TSC1 CDK5R1 TREX1 ALB CP CYP2A6 KCNQ2 MAT1A MPO OGG1 OTC SCO1 SLC1A1 TH TSC2 TYMS RNASET2 SLC6A5 LAMC3 STAMBP CTC1

Score 0.1 to 0.3 (3):
- PTEN (phosphatase and tensin homolog)
- TJP1 (tight junction protein 1)
- BDNF (brain derived neurotrophic factor)

Score below 0.1, mostly text-mined (317):
APOE, EPO, GRN, P2RX7, S100B, SLC6A3, HMOX1, MAPT, ABCB1, PIK3CA, PIK3CB, PIK3CD, PIK3CG, SNCA, AGT, AQP4, TSPO, CDK5, GRIN2B, IL1B, PPARG, SLC6A4, SLC12A2, SV2A, DISC1,
SHANK3, NLRP3, ABCA4, AGTR1, ANXA1, EDN1, MTOR, GRIN2A, GRM2, HCRT, HTT, NRG1, HMGB1, MMP9, NR4A2, PREP, PRNP, PTGS2, SNAP25, TLR4, SYNGAP1, ABCG2, ABCC9, CYP46A1, PPARGC1A,
CYFIP1, TARDBP, LAT, RBFOX3, ACP3, ADAM10, AGER, AKT1, ALK, ALOX5, APEH, APOA1, APRT, ARSA, ASTN1, ATM, ATR, BTK, CACNA1C, CAT, CDKN2B, CETN1, CLN5, CMA1, COL4A1,
CREB1, CSF2, VCAN, NCAN, CTSB, CUX1, DBH, DLX1, DLX2, DPP4, DPYSL2, DRD2, DSCAM, RCAN1, EDNRB, EGR1, EIF2B1, EPHB4, EPOR, ERBB4, ESR2, EWSR1, F2R, FCN2, FDPS,
FES, FGF14, FOXO3, FOLR1, FUS, FUT8, GAP43, GBA1, GCG, GCHFR, GDNF, GFAP, GIP, GLP1R, GLS, CMKLR2, GPR17, GPER1, GRM5, CXCL1, GRP, GSK3B, GSTT1, GTF2H1, HDAC1,
HLA-DRB6, HOXD13, HSF1, HSPG2, HTR4, ICAM1, IDS, IDUA, IGF1R, IL6, IL10, IL12A, ILF2, JUN, KCNK2, LAMC2, LDLR, LGALS3, LIF, MFAP1, MME, MMP3, MNAT1, MT-CO2, NUBP1,
NCAM2, NDN, NEFL, NFE2L2, NOS2, NOTCH1, NOTCH3, NPPA, NRF1, NTSR1, ODC1, ORM2, OSM, P2RX4, PAEP, PRKN, SERPINA5, PDE4D, PDE9A, SERPINI1, PIK3R2, PKM, POLG, PPARD, MAPK10,
RELN, PTHLH, QARS1, MOK, REN, REST, ROS1, RPS27, S100A1, SARS1, SCN2A, SDC2, CXCL12, SLC1A2, SLC1A3, SLC2A3, SLC5A4, SLC12A1, SLC16A1, SPAST, SST, TAC1, PRDX2, TGM2, THY1,
TNF, TP53, TRPC1, TRPM2, TTK, TYRP1, SLC30A3, SLC7A5, FZD4, PLA2G6, DENR, TP63, TNFSF12, PER2, SQSTM1, EIF2B4, EIF2B2, EIF2S2, CDK5R2, TRPA1, ATP6V0D1, SLC33A1, TSPOAP1, PDLIM7, ADIPOQ,
SLC22A8, NRXN1, ADAMTS4, ADAMTS2, TBPL1, PTGES, CLOCK, NOS1AP, ABCB6, CACNG2, TUBB3, SLC9A6, POMT1, TXNIP, KHDRBS1, TRIOBP, PDCD10, KDM4B, SIRT3, SIRT1, LPAR3, SMUG1, NUP62, IBTK, PTPN22,
FGF21, CYFIP2, SRPX2, MCAT, SGSM3, MCTS1, DCTN4, TNFRSF12A, ACTL6B, PRRX2, TREM2, NLGN3, TMEM106B, TET2, AHI1, RPP25, SARS2, ACKR3, NLGN4X, PCDH19, LRRC4C, LGR6, ABCG4, PDF, RTN4R,
UPF3B, EFHD2, MUL1, EHMT1, ZC3H14, COASY, SRCIN1, TAS1R3, KIRREL2, BLTP1, KRT90P, LRSAM1, IL33, FOXP2, OPN4, CDCA5, MRGPRX3, MRGPRX4, GPR151, CBLL2, CALML6, OXER1, C9orf72, MPEG1, GPRC6A,
NALCN, MRGPRX1, SLC9A9, TAAR6, MIR107, MIR126, MIR31, MIR34A, TAFA1, TNFSF12-TNFSF13, VN1R17P, GPR166P, ZGLP1, GDNF-AS1, PGR-AS1, UPK3B, MTCO2P12
